Organism: Canis lupus familiaris
Source: miRDB v6.0
Method: targets predicted by MirTarget, scored from 50 to 100; a score above 80 is most likely real

Predicted targets, score 80 to 90 (18):
SLC33A1, HOXC4, FGFR1, VEZF1, CTSC, ATP1B2, ATL2, TRAK2, IMMP1L, LRP6, MAP4K5, PDLIM3, MANEA, SCEL, ZKSCAN2, TBL1XR1, DCAF5, POLR2K

Predicted targets, score 90 to 100 (6):
ANO4, APOBEC4, ETV5, MAK16, NUFIP2, TANK

Transcript models since retired from RefSeq, score 80 or more (53):
XM_005622428, XM_005627647, XM_005627648, XM_005627649, XM_005627650, XM_005627651, XM_005627655, XM_005628591, XM_005628593, XM_005628594, XM_005629850, XM_005629851, XM_005629852, XM_005639941, XM_005640240, XM_005640241, XM_005640246, XM_005642112, XM_005642387, XM_014106296, XM_014106297, XM_014106298, XM_014110380, XM_014110382, XM_014110811,
XM_014113540, XM_014114488, XM_014114489, XM_014114493, XM_014114500, XM_014114504, XM_014114531, XM_014115131, XM_014115886, XM_014116681, XM_014116683, XM_014116684, XM_014117278, XM_014117731, XM_014119437, XM_014119628, XM_014119630, XM_014119631, XM_014120028, XM_014120031, XM_014122728, XM_540181, XM_547000, XM_844996, XM_845600,
XM_846278, XM_848788, XM_850072

microRNA: cfa-miR-8820
